# molybdopterin cofactor biosynthetic process

Organism: Bos taurus
Source: Gene Ontology annotations
Aspect: biological process
Evidence codes: IEA electronic annotation

The chemical reactions and pathways resulting in the formation of the molybdopterin cofactor (Moco), essential for the catalytic activity of some enzymes, e.g. sulfite oxidase, xanthine dehydrogenase, and aldehyde oxidase. The cofactor consists of a mononuclear molybdenum (Mo-molybdopterin) or tungsten ion (W-molybdopterin) coordinated by one or two molybdopterin ligands.

Genes annotated directly: involved in, IEA (4):
A0ABI0NS77, MOCS1, GPHN, MOCS2

Further genes annotated to more specific terms (2):
- MOCOS (molybdenum cofactor sulfurase)
- MOCS3 (molybdenum cofactor synthesis 3)

Identifier: GO:0032324
Synonyms: molybdopterin cofactor anabolism; molybdopterin cofactor synthesis
Parent terms: is a molybdopterin cofactor metabolic process; is a organophosphate biosynthetic process
Child terms with annotated genes: Mo-molybdopterin cofactor biosynthetic process (6)
